microRNA set: Nucleus pulposus cell
Species: Homo sapiens
Database: miEAA, Published cell specific mature

microRNAs (1):
- hsa-miR-7114-3p
